Organism: Homo sapiens
Source: Harmonizome dataset CTD Gene-Chemical Interactions
Set type: chemical
Association: gene-chemical associations by manual literature curation
Measurement: association by literature curation

Genes (53):
- FOS (Fos proto-oncogene, AP-1 transcription factor subunit)
- POMC (proopiomelanocortin)
- POR (cytochrome p450 oxidoreductase)
- JUN (Jun proto-oncogene, AP-1 transcription factor subunit)
- GABRD (gamma-aminobutyric acid type A receptor subunit delta)
- FOLH1 (folate hydrolase 1)
- RB1 (RB transcriptional corepressor 1)
- BDNF (brain derived neurotrophic factor)
- HSPB1 (heat shock protein family B (small) member 1)
- KRAS (KRas proto-oncogene, GTPase)
- CNR1 (cannabinoid receptor 1)
- AKT1 (AKT serine/threonine kinase 1)
- RAC1 (Rac family small GTPase 1)
- GAST (gastrin)
- GJB1 (gap junction protein beta 1)
- IL6 (interleukin 6)
- CRHR1 (corticotropin releasing hormone receptor 1)
- GABRG2 (gamma-aminobutyric acid type A receptor subunit gamma2)
- SUMO1 (small ubiquitin like modifier 1)
- GHRL (ghrelin and obestatin prepropeptide)
- DRD2 (dopamine receptor D2)
- GABRB1 (gamma-aminobutyric acid type A receptor subunit beta1)
- TNF (tumor necrosis factor)
- GABRB2 (gamma-aminobutyric acid type A receptor subunit beta2)
- CCND1 (cyclin D1)
- MED1 (mediator complex subunit 1)
- MPO (myeloperoxidase)
- CACNA1I (calcium voltage-gated channel subunit alpha1 I)
- MAPK1 (mitogen-activated protein kinase 1)
- GABRE (gamma-aminobutyric acid type A receptor subunit epsilon)
- JUND (JunD proto-oncogene, AP-1 transcription factor subunit)
- PRL (prolactin)
- GRIN2A (glutamate ionotropic receptor NMDA type subunit 2A)
- NPY (neuropeptide Y)
- KCNE1 (potassium voltage-gated channel subfamily E regulatory subunit 1)
- GABRB3 (gamma-aminobutyric acid type A receptor subunit beta3)
- CDK2 (cyclin dependent kinase 2)
- LHB (luteinizing hormone subunit beta)
- GRIA2 (glutamate ionotropic receptor AMPA type subunit 2)
- NPY1R (neuropeptide Y receptor Y1)
- GABRA1 (gamma-aminobutyric acid type A receptor subunit alpha1)
- MAPK3 (mitogen-activated protein kinase 3)
- JUNB (JunB proto-oncogene, AP-1 transcription factor subunit)
- NR1I2 (nuclear receptor subfamily 1 group I member 2)
- GABRA2 (gamma-aminobutyric acid type A receptor subunit alpha2)
- KCNH2 (potassium voltage-gated channel subfamily H member 2)
- NPPA (natriuretic peptide A)
- UPP1 (uridine phosphorylase 1)
- REN (renin)
- CCND3 (cyclin D3)
- SLC2A1 (solute carrier family 2 member 1)
- NR1I3 (nuclear receptor subfamily 1 group I member 3)
- FSHB (follicle stimulating hormone subunit beta)

Gene list: Pentobarbital
A member of the class of barbiturates, the structure of which is that of barbituric acid substituted at C-5 by ethyl and sec-pentyl groups. (Chemical Entities of Biological Interest Ontology, CHEBI_7983)
Link: http://ctdbase.org/detail.go?type=chem&acc=D010424
